GO term: nuclear-transcribed mRNA catabolic process, deadenylation-independent decay
Species: Rattus norvegicus
Database: Gene Ontology annotations
Description: A pathway of degradation of nuclear-transcribed mRNAs that proceeds through a series of steps that is independent of deadenylation, but requires decapping followed by transcript decay, and that can regulate mRNA stability.
Identifier: GO:0031086
Synonyms: deadenylation-independent mRNA decay; deadenylylation-independent mRNA decay; mRNA breakdown, deadenylation-independent decay; mRNA catabolic process, deadenylation-independent; mRNA catabolic process, deadenylylation-independent; mRNA catabolism, deadenylation-independent
Parent terms: is a nuclear-transcribed mRNA catabolic process
Child terms with annotated genes: deadenylation-independent decapping of nuclear-transcribed mRNA (4)
Aspect: biological process
Evidence codes: IDA direct assay; ISO sequence orthology; ISS sequence or structural similarity

Genes annotated directly (2):
- Zfp36l1 (zinc finger protein 36, C3H type-like 1): involved in, IDA PMID:11279239
- Zfp36 (zinc finger protein 36): involved in, ISS; ISO

Further genes annotated to more specific terms (4):
Dcp1a, Dcp1b, Edc3, Edc4
